Organism: Homo sapiens
Source: DisGeNET, curated associations
Class: Disease or Syndrome

Associated genes (42):
- ALB (albumin): score 0.30; CTD; 1 papers
- CXCR5 (C-X-C motif chemokine receptor 5): score 0.30; CTD; 1 papers
- CD3D (CD3 delta subunit of T-cell receptor complex): score 0.30; CTD; 1 papers
- CD80 (CD80 molecule): score 0.30; CTD; 1 papers
- ENTPD2 (ectonucleoside triphosphate diphosphohydrolase 2): score 0.30; CTD; 1 papers
- CDH5 (cadherin 5): score 0.30; CTD; 1 papers
- ABCC2 (ATP binding cassette subfamily C member 2): score 0.30; CTD; 1 papers
- MAPK14 (mitogen-activated protein kinase 14): score 0.30; CTD; 1 papers
- HIF1A (hypoxia inducible factor 1 subunit alpha): score 0.30; CTD; 1 papers
- ICAM3 (intercellular adhesion molecule 3): score 0.30; CTD; 1 papers
- IGFBP1 (insulin like growth factor binding protein 1): score 0.30; CTD; 1 papers
- IL7R (interleukin 7 receptor): score 0.30; CTD; 1 papers
- IL12A (interleukin 12A): score 0.30; CTD; 1 papers
- IL12B (interleukin 12B): score 0.30; CTD; 1 papers
- CXCL10 (C-X-C motif chemokine ligand 10): score 0.30; CTD; 1 papers
- KRT7 (keratin 7): score 0.30; CTD; 1 papers
- LOX (lysyl oxidase): score 0.30; CTD; 1 papers
- LOXL2 (lysyl oxidase like 2): score 0.30; CTD; 1 papers
- CXCL9 (C-X-C motif chemokine ligand 9): score 0.30; CTD; 1 papers
- NFE2L2 (NFE2 like bZIP transcription factor 2): score 0.30; CTD; 1 papers
- NFKB1 (nuclear factor kappa B subunit 1): score 0.30; CTD; 1 papers
- NOS2 (nitric oxide synthase 2): score 0.30; CTD; 1 papers
- NOS3 (nitric oxide synthase 3): score 0.30; CTD; 1 papers
- ABCB4 (ATP binding cassette subfamily B member 4): score 0.30; CTD; 2 papers
- RELA (RELA proto-oncogene, NF-kB subunit): score 0.30; CTD; 1 papers
- CCL5 (C-C motif chemokine ligand 5): score 0.30; CTD; 1 papers
- SLC4A2 (solute carrier family 4 member 2): score 0.30; CTD; 1 papers
- SPIB (Spi-B transcription factor): score 0.30; CTD; 1 papers
- STAT4 (signal transducer and activator of transcription 4): score 0.30; CTD; 1 papers
- TGFB1 (transforming growth factor beta 1): score 0.30; CTD; 1 papers
- TNFRSF1A (TNF receptor superfamily member 1A): score 0.30; CTD; 1 papers
- TYK2 (tyrosine kinase 2): score 0.30; CTD; 1 papers
- ABCG2 (ATP binding cassette subfamily G member 2 (JR blood group)): score 0.30; CTD; 1 papers
- KEAP1 (kelch like ECH associated protein 1): score 0.30; CTD; 1 papers
- NSA2 (NSA2 ribosome biogenesis factor): score 0.30; CTD; 1 papers
- UBD (ubiquitin like modifier D): score 0.30; CTD; 1 papers
- CLEC16A (C-type lectin domain containing 16A): score 0.30; CTD; 1 papers
- MMEL1 (membrane metalloendopeptidase like 1): score 0.30; CTD; 1 papers
- CYGB (cytoglobin): score 0.30; CTD; 1 papers
- SLC51B (SLC51 subunit beta): score 0.30; CTD; 1 papers
- DENND1B (DENN domain containing 1B): score 0.30; CTD; 1 papers
- SLC51A (solute carrier family 51 member A): score 0.30; CTD; 1 papers

Disease: Biliary Cirrhosis, Primary, 1
UMLS: C4551595
